Disease: Alcohol problem
Species: Homo sapiens
Database: DisGeNET, all sources
UMLS: C0549393
Class: Mental or Behavioral Dysfunction

Score below 0.1, mostly text-mined (23):
ALDH2, GABRA2, SLC6A4, ADH1B, BDNF, DRD2, MAOA, OPRM1, CHN2, COMT, DRD4, FAAH, IMPA1, DDR2, PHEX, SLC6A3, TRA, NKX2-1, BRAP, WASF1, BAG3, WASF2, AKR1A1
